negative regulation of t-circle formation
Sus scrofa, Gene Ontology annotations

Any process that stops, prevents or reduces the frequency, rate or extent of t-circle formation.

Identifier: GO:1904430
Synonyms: down regulation of t-circle formation; down regulation of telomeric circle formation; down-regulation of t-circle formation; down-regulation of telomeric circle formation; downregulation of t-circle formation; downregulation of telomeric circle formation
Parent terms: is a negative regulation of DNA metabolic process; is a negative regulation of cellular component organization; is a regulation of t-circle formation
Regulates: negatively regulates t-circle formation
Aspect: biological process
Evidence codes: IBA biological aspect of ancestor; IEA electronic annotation

Genes annotated directly (3):
- RTEL1 (regulator of telomere elongation helicase 1): involved in, IBA; IEA
- TERF2 (telomeric repeat binding factor 2): involved in, IEA
- XRCC5 (X-ray repair cross complementing 5): involved in, IEA
